microRNA set: establishment of centrosome localization (GO:0051660)
Species: Homo sapiens
Database: miEAA, GO Annotations indirect mature

microRNAs (162):
hsa-miR-1-3p, hsa-miR-106a-5p, hsa-miR-106b-5p, hsa-miR-1180-3p, hsa-miR-1233-5p, hsa-miR-1236-3p, hsa-miR-124-3p, hsa-miR-1257, hsa-miR-1261, hsa-miR-129-5p, hsa-miR-1296-3p, hsa-miR-1297, hsa-miR-1305, hsa-miR-1343-3p, hsa-miR-149-5p, hsa-miR-150-5p, hsa-miR-155-5p, hsa-miR-17-5p, hsa-miR-183-5p, hsa-miR-184, hsa-miR-186-3p, hsa-miR-186-5p, hsa-miR-18a-5p, hsa-miR-192-5p, hsa-miR-204-5p,
hsa-miR-205-5p, hsa-miR-208a-5p, hsa-miR-208b-5p, hsa-miR-20a-5p, hsa-miR-20b-5p, hsa-miR-21-5p, hsa-miR-215-5p, hsa-miR-218-5p, hsa-miR-222-3p, hsa-miR-25-3p, hsa-miR-2682-3p, hsa-miR-26a-5p, hsa-miR-26b-5p, hsa-miR-28-5p, hsa-miR-2861, hsa-miR-302a-3p, hsa-miR-302b-3p, hsa-miR-302c-3p, hsa-miR-302d-3p, hsa-miR-302e, hsa-miR-3116, hsa-miR-3180-5p, hsa-miR-3194-3p, hsa-miR-3201, hsa-miR-328-3p,
hsa-miR-329-3p, hsa-miR-335-3p, hsa-miR-335-5p, hsa-miR-362-3p, hsa-miR-3622b-5p, hsa-miR-3660, hsa-miR-3671, hsa-miR-3677-5p, hsa-miR-3688-5p, hsa-miR-372-3p, hsa-miR-373-3p, hsa-miR-376a-3p, hsa-miR-376b-3p, hsa-miR-3941, hsa-miR-3977, hsa-miR-3978, hsa-miR-4261, hsa-miR-4267, hsa-miR-4294, hsa-miR-4300, hsa-miR-4323, hsa-miR-4438, hsa-miR-4465, hsa-miR-4482-3p, hsa-miR-4503,
hsa-miR-4526, hsa-miR-4642, hsa-miR-4700-3p, hsa-miR-4727-3p, hsa-miR-4731-5p, hsa-miR-4738-3p, hsa-miR-4766-5p, hsa-miR-4768-5p, hsa-miR-4789-3p, hsa-miR-4791, hsa-miR-483-3p, hsa-miR-5001-3p, hsa-miR-5004-3p, hsa-miR-5089-5p, hsa-miR-512-3p, hsa-miR-519d-3p, hsa-miR-520a-3p, hsa-miR-520b-3p, hsa-miR-520c-3p, hsa-miR-520d-3p, hsa-miR-520e-3p, hsa-miR-520g-3p, hsa-miR-520h, hsa-miR-526b-3p, hsa-miR-552-5p,
hsa-miR-5589-5p, hsa-miR-5591-5p, hsa-miR-574-5p, hsa-miR-603, hsa-miR-6090, hsa-miR-615-3p, hsa-miR-617, hsa-miR-619-5p, hsa-miR-629-5p, hsa-miR-6504-3p, hsa-miR-6505-3p, hsa-miR-6506-5p, hsa-miR-6507-3p, hsa-miR-6512-3p, hsa-miR-6515-3p, hsa-miR-660-3p, hsa-miR-661, hsa-miR-6719-3p, hsa-miR-6720-5p, hsa-miR-6726-5p, hsa-miR-6730-3p, hsa-miR-6742-3p, hsa-miR-6747-3p, hsa-miR-6758-3p, hsa-miR-6778-3p,
hsa-miR-6778-5p, hsa-miR-6781-3p, hsa-miR-6783-3p, hsa-miR-6791-3p, hsa-miR-6792-5p, hsa-miR-6796-3p, hsa-miR-6809-3p, hsa-miR-6817-3p, hsa-miR-6818-5p, hsa-miR-6819-3p, hsa-miR-6826-5p, hsa-miR-6827-5p, hsa-miR-6829-3p, hsa-miR-6833-3p, hsa-miR-6836-3p, hsa-miR-6839-3p, hsa-miR-6852-5p, hsa-miR-6873-3p, hsa-miR-6877-3p, hsa-miR-7110-3p, hsa-miR-7151-3p, hsa-miR-7158-5p, hsa-miR-759, hsa-miR-766-3p, hsa-miR-7850-5p,
hsa-miR-8068, hsa-miR-8485, hsa-miR-891a-3p, hsa-miR-891b, hsa-miR-892c-3p, hsa-miR-892c-5p, hsa-miR-9-3p, hsa-miR-920, hsa-miR-92a-3p, hsa-miR-93-3p, hsa-miR-93-5p, hsa-miR-939-3p
